Regulator (lncRNA or gene): DLG1-AS1 (DLG1 antisense RNA 1)
Species: Homo sapiens
Database: LncTarD

Positively regulated targets (1):
- ZHX1 (zinc fingers and homeoboxes 1): Cervical cancer, ceRNA(miR-107), cell proliferation(+); PMID 30231238
